GO term: regulation of mitochondrial membrane permeability involved in apoptotic process
Species: Xenopus tropicalis
Database: Gene Ontology annotations
Description: Any regulation of mitochondrial membrane permeability that is involved in apoptotic process.
Identifier: GO:1902108
Synonyms: regulation of mitochondrial membrane permeability involved in apoptotic cell death; regulation of mitochondrial membrane permeability involved in apoptotic programmed cell death; regulation of mitochondrial membrane permeability involved in programmed cell death by apoptosis; regulation of transport across mitochondrial membrane involved in apoptotic cell death; regulation of transport across mitochondrial membrane involved in apoptotic process; regulation of transport across mitochondrial membrane involved in apoptotic programmed cell death
Parent terms: is a apoptotic mitochondrial changes; is a regulation of mitochondrial membrane permeability
Child terms with annotated genes: positive regulation of mitochondrial membrane permeability involved in apoptotic process (1)
Aspect: biological process
Evidence codes: IBA biological aspect of ancestor

Genes annotated directly (1):
- LOC101735170 (acyl-coenzyme A thioesterase THEM4): involved in, IBA

Further genes annotated to more specific terms (1):
rhot2
